# miglitol

Organism: Homo sapiens
Source: DrugCentral

Targets (6):
- LCT (lactase): pIC50 4.3; enzyme
- GAA (alpha glucosidase): inhibitor; mechanism of action; pIC50 6.46; enzyme
- SI (sucrase-isomaltase): pIC50 6.3; enzyme
- AMY2A (amylase alpha 2A): enzyme
- MGAM (maltase-glucoamylase): inhibitor; mechanism of action; pKi 6; enzyme
- GBA1 (glucosylceramidase beta 1): pIC50 4.08; enzyme
